Organism: Xenopus laevis
Source: Alliance of Genome Resources disease annotations
Evidence codes: IEA electronic annotation

Associated genes (2):
- foxc1.L (forkhead box C1 L homeolog): implicated via orthology, IEA based on FOXC1 (Hsa)
- foxc1.S (forkhead box C1 S homeolog): implicated via orthology, IEA based on FOXC1 (Hsa)

Disease: anterior segment dysgenesis 3
An anterior segment dysgenesis that has material basis in heterozygous mutation in the FOXC1 gene on chromosome 6p25.
Identifier: DOID:0080608
Synonyms: ASGD3; FOXC1-RELATED ANTERIOR SEGMENT DYSGENESIS; glaucoma iridogoniodysplasia, familial; IGDA; IRID 1; IRID1
Parent terms: is a autosomal dominant disease; is a anterior segment dysgenesis; is a glaucoma
